Organism: Homo sapiens
Source: Enrichr library Reactome 2022
Set type: genes taking part in a curated pathway
Resource: https://reactome.org/download-data

Genes (16):
ADORA1, ADORA2A, ADORA2B, ADORA3, GPR17, LPAR4, LPAR6, P2RY1, P2RY10, P2RY12, P2RY13, P2RY14, P2RY2, P2RY4, P2RY6, PPAN-P2RY11

Set: Nucleotide-like (Purinergic) Receptors R-HSA-418038
